lysosome-related organelle morphology variant
Caenorhabditis elegans, WormBase phenotype annotations

Any variation in the form or composition of membrane bound organelles, known as lysosome-related organelles (LROs) that, like lysosomes, have an acidic interior and generally act to digest components of the cell but are distinct in function, composition, and morphology, compared to control.

Identifier: WBPhenotype:0002095
Parent terms: is a cell component morphology variant

Genes whose perturbation gives this phenotype (301):
- abtm-1: (RNAi) WBPaper00041129
- acp-5: (RNAi) WBPaper00041129
- acs-1: (RNAi) WBPaper00041129
- algn-11: (RNAi) WBPaper00041129
- alh-4: (RNAi) WBPaper00041129
- alh-6: (RNAi) WBPaper00041129
- apb-3: (RNAi) WBPaper00041129
- apd-3: (RNAi) WBPaper00041129
- apm-3: (RNAi) WBPaper00041129
- aps-1: (RNAi) WBPaper00041129
- aps-3: (RNAi) WBPaper00041129
- arp-11: (RNAi) WBPaper00041129
- atp-1: (RNAi) WBPaper00041129
- atp-2: (RNAi) WBPaper00041129
- atp-3 (Oligomycin sensitivity conferral protein): (RNAi) WBPaper00041129
- atp-4: (RNAi) WBPaper00041129
- atp-5 (ATP synthase subunit d, mitochondrial): (RNAi) WBPaper00041129
- atx-2: (RNAi) WBPaper00041129
- B0412.6: (RNAi) WBPaper00041129
- B0412.7: (RNAi) WBPaper00041129
- best-8: (RNAi) WBPaper00041129
- bicd-1: (RNAi) WBPaper00041129
- bli-3: (RNAi) WBPaper00041129
- C05C8.7: (RNAi) WBPaper00041129
- C32E8.9: (RNAi) WBPaper00041129
- C37C3.2: (RNAi) WBPaper00041129
- C40H5.2: (RNAi) WBPaper00041129
- C46H11.2: (RNAi) WBPaper00041129
- cap-2: (RNAi) WBPaper00041129
- cbp-1: (RNAi) WBPaper00041129
- cchl-1: (RNAi) WBPaper00041129
- cct-1: (RNAi) WBPaper00041129
- cct-5: (RNAi) WBPaper00041129
- cdc-5L: (RNAi) WBPaper00041129
- cdgs-1: (RNAi) WBPaper00041129
- chc-1: (RNAi) WBPaper00041129
- cht-6: (RNAi) WBPaper00041129
- cmd-1: (RNAi) WBPaper00041129
- dbr-1: (RNAi) WBPaper00041129
- ddr-1: (RNAi) WBPaper00041129
- del-5: (RNAi) WBPaper00041129
- dhc-1: (RNAi) WBPaper00041129
- dnc-1 (Dynactin subunit 1;Dynein associated protein domain-containing protein): (RNAi) WBPaper00041129
- dnj-25: (RNAi) WBPaper00041129
- duox-2: (RNAi) WBPaper00041129
- dyci-1: (RNAi) WBPaper00041129
- E03H4.8: (RNAi) WBPaper00041129
- eat-3: (RNAi) WBPaper00041129
- eif-2Bepsilon: (RNAi) WBPaper00041129
- eif-3.F: (RNAi) WBPaper00041129
- eif-3.G: (RNAi) WBPaper00041129
- eif-3.I: (RNAi) WBPaper00041129
- etr-1: (RNAi) WBPaper00041129
- exoc-8: (RNAi) WBPaper00041129
- F10E7.9: (RNAi) WBPaper00041129
- F17E9.3 (TransThyretin-Related family domain): (RNAi) WBPaper00041129
- F21D5.5: (RNAi) WBPaper00041129
- F25H2.4: (RNAi) WBPaper00041129
- F28C6.11: (RNAi) WBPaper00041129
- F37B12.3: (RNAi) WBPaper00041129
- F38A1.8: (RNAi) WBPaper00041129
- F49C12.12: (RNAi) WBPaper00041129
- F53G12.12: (RNAi) WBPaper00041129
- F54D1.6: (RNAi) WBPaper00041129
- F57B9.3: (RNAi) WBPaper00041129
- fasn-1: (RNAi) WBPaper00041129
- fat-6 (Delta(9)-fatty-acid desaturase fat-6): (RNAi) WBPaper00041129
- fat-7: (RNAi) WBPaper00041129
- flh-3: (RNAi) WBPaper00041129
- gldi-4: (RNAi) WBPaper00041129
- glf-1: (RNAi) WBPaper00041129
- glo-4: (RNAi) WBPaper00041129
- gob-1: (RNAi) WBPaper00041129
- gop-1: (RNAi) WBPaper00041129
- gspd-1: (RNAi) WBPaper00041129
- haao-1: (RNAi) WBPaper00041129
- hacl-1: (RNAi) WBPaper00041129
- haf-4: (RNAi) WBPaper00041129
- hars-1: (RNAi) WBPaper00041129
- hel-1: (RNAi) WBPaper00041129
- hgrs-1: (RNAi) WBPaper00041129
- hipr-1 (Huntington interacting protein related 1): (RNAi) WBPaper00041129
- his-1: (RNAi) WBPaper00041129
- his-11: (RNAi) WBPaper00041129
- his-15: (RNAi) WBPaper00041129
- his-18: (RNAi) WBPaper00041129
- his-2: (RNAi) WBPaper00041129
- his-20: (RNAi) WBPaper00041129
- his-22: (RNAi) WBPaper00041129
- his-28: (RNAi) WBPaper00041129
- his-30: (RNAi) WBPaper00041129
- his-32: (RNAi) WBPaper00041129
- his-33: (RNAi) WBPaper00041129
- his-38: (RNAi) WBPaper00041129
- his-39: (RNAi) WBPaper00041129
- his-4: (RNAi) WBPaper00041129
- his-40: (RNAi) WBPaper00041129
- his-44: (RNAi) WBPaper00041129
- his-45: (RNAi) WBPaper00041129
- his-47: (RNAi) WBPaper00041129
- his-49: (RNAi) WBPaper00041129
- his-5 (Histone H4): (RNAi) WBPaper00041129
- his-50: (RNAi) WBPaper00041129
- his-52: (RNAi) WBPaper00041129
- his-54: (RNAi) WBPaper00041129
- his-55: (RNAi) WBPaper00041129
- his-57: (RNAi) WBPaper00041129
- his-6: (RNAi) WBPaper00041129
- his-61: (RNAi) WBPaper00041129
- his-63: (RNAi) WBPaper00041129
- his-65: (RNAi) WBPaper00041129
- his-67: (RNAi) WBPaper00041129
- his-73: (RNAi) WBPaper00041129
- his-8: (RNAi) WBPaper00041129
- hpo-11: (RNAi) WBPaper00041129
- hpo-19: (RNAi) WBPaper00041129
- hpo-34: (RNAi) WBPaper00041129
- hpo-8: (RNAi) WBPaper00041129
- hsp-6: (RNAi) WBPaper00041129
- ifo-1 (Intermediate Filament Organize): (RNAi) WBPaper00041129
- inf-1: (RNAi) WBPaper00041129
- ins-17 (Insulin-like peptide 17): (RNAi) WBPaper00041129
- ints-1: (RNAi) WBPaper00041129
- ist-1: (RNAi) WBPaper00041129
- K11D9.5: (RNAi) WBPaper00041129
- kmo-1: (RNAi) WBPaper00041129
- laat-1: (RNAi) WBPaper00041129
- let-607: (RNAi) WBPaper00041129
- let-711: (RNAi) WBPaper00041129
- let-767: (RNAi) WBPaper00041129
- let-805: (RNAi) WBPaper00041129
- lgc-54: (RNAi) WBPaper00041129
- lin-26 (Transcription factor lin-26): (RNAi) WBPaper00041129
- lips-8: (RNAi) WBPaper00041129
- lmd-2: (RNAi) WBPaper00041129
- lron-12 (eLRR (extracellular Leucine-Rich Repeat) ONly): (RNAi) WBPaper00041129
- lsy-2: (RNAi) WBPaper00041129
- lyst-1: (RNAi) WBPaper00041129
- M117.3: (RNAi) WBPaper00041129
- M57.2: (RNAi) WBPaper00041129
- mdmh-35: (RNAi) WBPaper00041129
- mdt-15: (RNAi) WBPaper00041129
- mig-38: (RNAi) WBPaper00041129
- mir-251: (RNAi) WBPaper00041129
- mrpl-11: (RNAi) WBPaper00041129
- mrpl-4: (RNAi) WBPaper00041129
- mrpl-40: (RNAi) WBPaper00041129
- msp-152: (RNAi) WBPaper00041129
- msp-31: (RNAi) WBPaper00041129
- msp-33: (RNAi) WBPaper00041129
- msp-45: (RNAi) WBPaper00041129
- mvk-1: (RNAi) WBPaper00041129
- nhr-80: (RNAi) WBPaper00041129
- noah-1: (RNAi) WBPaper00041129
- nog-1: (RNAi) WBPaper00041129
- npp-26: (RNAi) WBPaper00041129
- npp-6: (RNAi) WBPaper00041129
- nstp-2: (RNAi) WBPaper00041129
- ntl-2.1: (RNAi) WBPaper00041129
- nud-2: (RNAi) WBPaper00041129
- nuo-2 (NADH dehydrogenase): (RNAi) WBPaper00041129
- pab-1: (RNAi) WBPaper00041129
- par-5: (RNAi) WBPaper00041129
- pars-1: (RNAi) WBPaper00041129
- pas-4: (RNAi) WBPaper00041129
- pas-5: (RNAi) WBPaper00041129
- pas-6: (RNAi) WBPaper00041129
- pbs-2: (RNAi) WBPaper00041129
- pbs-3: (RNAi) WBPaper00041129
- pbs-4: (RNAi) WBPaper00041129
- pbs-5 (Proteasome subunit pbs-5): (RNAi) WBPaper00041129
- pbs-7: (RNAi) WBPaper00041129
- pgp-2: (RNAi) WBPaper00041129
- pigc-1: (RNAi) WBPaper00041129
- pigs-1: (RNAi) WBPaper00041129
- pod-2: (RNAi) WBPaper00041129
- prp-18: (RNAi) WBPaper00041129
- prp-9: (RNAi) WBPaper00041129
- ptp-4A2: (RNAi) WBPaper00041129
- R04F11.2: (RNAi) WBPaper00041129
- R08D7.7: (RNAi) WBPaper00041129
- R12E2.17: (RNAi) WBPaper00041129
- R53.4: (RNAi) WBPaper00041129
- rab-5: (RNAi) WBPaper00041129
- rab-7: (RNAi) WBPaper00041129
- rack-1: (RNAi) WBPaper00041129
- ragc-1: (RNAi) WBPaper00041129
- ran-1: (RNAi) WBPaper00041129
- ran-4: (RNAi) WBPaper00041129
- rpa-1: (RNAi) WBPaper00041129
- rpb-2: (RNAi) WBPaper00041129
- rpl-10L (Large ribosomal subunit protein uL16): (RNAi) WBPaper00041129
- rpl-11.1 (Large ribosomal subunit protein uL5A): (RNAi) WBPaper00041129
- rpl-14: (RNAi) WBPaper00041129
- rpl-18A: (RNAi) WBPaper00041129
- rpl-19: (RNAi) WBPaper00041129
- rpl-22: (RNAi) WBPaper00041129
- rpl-26: (RNAi) WBPaper00041129
- rpl-3: (RNAi) WBPaper00041129
- rpl-35A: (RNAi) WBPaper00041129
- rpl-5: (RNAi) WBPaper00041129
- rpl-7: (RNAi) WBPaper00041129
- rplp-0: (RNAi) WBPaper00041129
- rpn-1: (RNAi) WBPaper00041129
- rpn-11: (RNAi) WBPaper00041129
- rpn-3: (RNAi) WBPaper00041129
- rpn-6.1: (RNAi) WBPaper00041129
- rpn-8: (RNAi) WBPaper00041129
- rps-10: (RNAi) WBPaper00041129
- rps-15: (RNAi) WBPaper00041129
- rps-15A: (RNAi) WBPaper00041129
- rps-17: (RNAi) WBPaper00041129
- rps-19: (RNAi) WBPaper00041129
- rps-2: (RNAi) WBPaper00041129
- rps-29: (RNAi) WBPaper00041129
- rps-3A: (RNAi) WBPaper00041129
- rps-9: (RNAi) WBPaper00041129
- rpt-3 (putative 26S proteasome regulatory subunit 6B): (RNAi) WBPaper00041129
- rpt-4: (RNAi) WBPaper00041129
- rpt-5 (26S protease regulatory subunit 6A): (RNAi) WBPaper00041129
- rpt-6: (RNAi) WBPaper00041129
- saps-1: (RNAi) WBPaper00041129
- sars-2: (RNAi) WBPaper00041129
- sca-1: (RNAi) WBPaper00041129
- sco-1 (Thioredoxin domain-containing protein): (RNAi) WBPaper00041129
- sec-10: (RNAi) WBPaper00041129
- sec-12: (RNAi) WBPaper00041129
- sec-15: (RNAi) WBPaper00041129
- sec-16A.2: (RNAi) WBPaper00041129
- sec-20: (RNAi) WBPaper00041129
- sec-23: (RNAi) WBPaper00041129
- sec-6: (RNAi) WBPaper00041129
- sec-8: (RNAi) WBPaper00041129
- sftb-1: (RNAi) WBPaper00041129
- smu-2 (Smu-2 suppressor of mec-8 and unc-52 protein): (RNAi) WBPaper00041129
- snap-1 (Alpha-soluble NSF attachment protein;C2H2-type domain-containing protein): (RNAi) WBPaper00041129
- snap-29 (Soluble NSF attachment protein 29): (RNAi) WBPaper00041129
- snr-1: (RNAi) WBPaper00041129
- snr-2: (RNAi) WBPaper00041129
- snr-4 (putative small nuclear ribonucleoprotein Sm D2): (RNAi) WBPaper00041129
- snr-5: (RNAi) WBPaper00041129
- snr-6: (RNAi) WBPaper00041129
- spl-1: (RNAi) WBPaper00041129
- spt-16: (RNAi) WBPaper00041129
- sptl-1 (Serine palmitoyltransferase 1): (RNAi) WBPaper00041129
- srj-19: (RNAi) WBPaper00041129
- srpa-72: (RNAi) WBPaper00041129
- srw-103 (G-protein coupled receptors family 1 profile domain-containing protein): (RNAi) WBPaper00041129
- srxa-6 (Serpentine Receptor, class T): (RNAi) WBPaper00041129
- stt-3 (Dolichyl-diphosphooligosaccharide--protein glycosyltransferase subunit stt-3): (RNAi) WBPaper00041129
- svop-1: (RNAi) WBPaper00041129
- syf-1: (RNAi) WBPaper00041129
- syx-18: (RNAi) WBPaper00041129
- syx-5: (RNAi) WBPaper00041129
- T05H4.4: (RNAi) WBPaper00041129
- T23B3.8: (RNAi) WBPaper00041129
- T24B8.7 (UBA domain-containing protein): (RNAi) WBPaper00041129
- tba-2: (RNAi) WBPaper00041129
- tin-44: (RNAi) WBPaper00041129
- toe-1: (RNAi) WBPaper00041129
- tomm-20: (RNAi) WBPaper00041129
- try-3: (RNAi) WBPaper00041129
- tsr-1 (Xpo1 domain-containing protein): (RNAi) WBPaper00041129
- uba-1: (RNAi) WBPaper00041129
- ulp-2: (RNAi) WBPaper00041129
- unc-32: (RNAi) WBPaper00041129
- unc-58: (RNAi) WBPaper00041129
- vab-10: (RNAi) WBPaper00041129
- vha-1: (RNAi) WBPaper00041129
- vha-10: (RNAi) WBPaper00041129
- vha-12: (RNAi) WBPaper00041129
- vha-13: (RNAi) WBPaper00041129
- vha-15: (RNAi) WBPaper00041129
- vha-17: (RNAi) WBPaper00041129
- vha-2: (RNAi) WBPaper00041129
- vha-20: (RNAi) WBPaper00041129
- vha-4: (RNAi) WBPaper00041129
- vha-5: (RNAi) WBPaper00041129
- vha-6: (RNAi) WBPaper00041129
- vha-8: (RNAi) WBPaper00041129
- vha-9: (RNAi) WBPaper00041129
- vps-11: (RNAi) WBPaper00041129
- vps-16: (RNAi) WBPaper00041129
- vps-18: (RNAi) WBPaper00041129
- vps-24: (RNAi) WBPaper00041129
- vps-28: (RNAi) WBPaper00041129
- vps-32.1: (RNAi) WBPaper00041129
- vps-33.1: (RNAi) WBPaper00041129
- vps-34: (RNAi) WBPaper00041129
- vps-39 (CNH domain-containing protein;Vacuolar protein sorting-associated protein 39 homolog): (RNAi) WBPaper00041129
- vps-41: (RNAi) WBPaper00041129
- vtip-1: (RNAi) WBPaper00041129
- W03C9.5: (RNAi) WBPaper00041129
- W09D10.5: (RNAi) WBPaper00041129
- W09G3.6: (RNAi) WBPaper00041129
- W09H1.4: (RNAi) WBPaper00041129
- Y17G7B.18: (RNAi) WBPaper00041129
- Y49E10.21: (RNAi) WBPaper00041129
- Y57A10A.27 (Armadillo repeat-containing protein 4): (RNAi) WBPaper00041129
- ykt-6: (RNAi) WBPaper00041129
- ZK930.7: (RNAi) WBPaper00041129
